AMO1
Homo sapiens, Harmonizome dataset CCLE Cell Line Gene CNV Profiles

cell line derived from haematopoietic_and_lymphoid_tissue (Cancer Cell Line Encyclopedia)

Set type: cell line
Association: gene-cell line associations by copy number variation of gene across cell lines
Measurement: copy number variation by microarray

High copy number (695):
C11orf52, SPRR2D, SPRR2F, SPRR2A, YWHAQ, OSR1, IAH1, XRCC5, RDH14, CRYAB, SPRR2E, ASAP2, LINC01115, NKAPD1, UCK2, NT5C1B, CPSF3, CFAP68, TMEM169, HSPB2-C11orf52, ADAM17, SPRR2B, ITGB1BP1, MIR4757, LOC100506274,
DLAT, SH3YL1, LINC00299, PECR, DIXDC1, TMEM18, DDAH1, ALKAL2, FDXACB1, GK5, NT5C1B-RDH14, ACP1, PIH1D2, HSPB2, SILC1, GRASLND, CMPK2, RSAD2, RNF144A, MYT1L-AS1, LINC01249, LINC01304, FAM110C, GEN1, MSGN1,
SMC6, KCNS3, SEC22B, HYDIN2, LOC728989, LOC100132078, MIR4491, POU2AF1, MIR34B, MIR34C, LAYN, ALG9, HOATZ, POU2AF2, POU2AF3, PPP2R1B, BTG4, COLCA1, SIK2, LAPTM4A, LINC00954, TTC32, PUM2, MATN3, SDC1,
WDR35, TPO, ALLC, COLEC11, RPS7, TRAPPC12, RNASEH1-DT, ADI1, RNASEH1, NBPF10, GPHRA, LIX1L, ANKRD34A, POLR3GL, TXNIP, ANKRD35, POLR3C, CD160, PDZK1, ITGA10, PIAS3, HJV, GNRHR2, RBM8A, NUDT17,
PEX11B, BNIPL, CERS2, SETDB1, RAD51AP2, PRUNE1, ANXA9, MBOAT2, MINDY1, ID2, KIDINS220, VSNL1, LOC400940, SOX11, LINC00487, PXDN, TEC, MYT1L, MPC2, MAEL, RCSD1, STYXL2, ILDR2, GPA33, MPZL1,
DCAF6, NFXL1, CORIN, CNGA1, NIPAL1, TXK, SLAIN2, TRIB2, TADA1, POGK, FMO9P, FDX1, FRYL, ADCY10, PDE4DIP, ARHGAP20, HORMAD1, MCL1, MIR4257, ADAMTSL4, CTSS, CTSK, ENSA, GOLPH3L, LRATD1,
CD247, CREG1, POU2F1, SLC10A4, ZAR1, NAGK, LOC654342, C11orf87, DDX10, ARNT, ZC3H12C, RDX, MIR921, MIR3658, FAM78B, HSD17B7, CCDC190, RNF115, LOC100506474, PPIAL4E, LOC440700, MGST3, ALDH9A1, TMCO1, DDR2,
LRRC52, LMX1A, RGS4, NUF2, RXRG, LOC645166, WDR75, LOC100505795, EIPR1, LOC400794, COL3A1, MIR1245A, MIR1245B, MIR3606, MIR556, SPATA46, MIR4654, DUSP12, NOS1AP, PYHIN1, OCIAD2, OCIAD1, LCE1D, ACKR1, IFI16,
CADM3, CADM3-AS1, FCER1A, AIM2, OR10J3, FCRL6, CFAP45, DUSP23, OR10J1, CRP, VSIG8, APCS, SNHG28, SLAMF8, OR10J5, FCRLA, FCRLB, OLFML2B, NBPF15, SLAMF6, TAGLN2, IGSF9, SLAMF9, CYRIA, SNTG2,
PEA15, DCAF8, CASQ1, PEX19, NHLH1, LINC01133, KCNJ10, PIGM, KCNJ9, ATP1A2, IGSF8, MIR3129, DIRC1, UAP1, UHMK1, C1orf226, SH2D1B, SPTA1, OR10Z1, OR6K3, MNDA, OR6K2, OR6N1, OR6N2, OR6K6,
NBPF14, CWH43, OR6P1, OR10X1, OR6Y1, SLAMF7, CD84, SLAMF1, PBX1, OR10K2, OR10R2, OR10T2, OR10K1, CD1B, CD1E, CYCSP52, ETV3L, ETV3, MIR765, LRRC71, SH2D2A, INSRR, ARHGEF11, NTRK1, PEAR1,
SUMO1P3, VANGL2, NCSTN, COPA, COL5A2, CFAP126, SDHC, MPZ, LY9, B4GALT3, DEDD, KLHDC9, PFDN2, UFC1, USP21, NIT1, PPOX, ADAMTS4, MIR5187, NR1I3, APOA2, FCER1G, TOMM40L, NDUFS2, ARHGAP30,
TSTD1, USF1, NECTIN4, ITLN2, F11R, PFKFB3, ANKRD30A, LOC646268, CD5L, FCRL1, IQGAP3, HAPLN2, GPATCH4, TTC24, NAXE, CRABP2, HDGF, METTL25B, ISG20L2, MRPL24, MIR5087, NBAS, ITLN1, MIR561, PRCC,
CD1C, CD1A, TFPI, GJA8, FCRL5, FCRL4, CD244, KIRREL1, PCP4L1, FCRL2, CD1D, VHLL, SMG5, TMEM79, GLMP, PAQR6, CCT3, BGLAP, TSACC, PMF1, PMF1-BGLAP, SEMA4A, SLC25A44, MEF2D, NES,
BCAN, GJA5, CD48, DDX1, NOTCH2NLA, RPL31P11, RGS5, FCRL3, KHDC4, SNORA80E, SCARNA4, RIT1, SYT11, GPHRB, MEX3A, LAMTOR2, RAB25, POU5F1P4, LCE1E, RXFP4, SPRR4, SPRR1A, KBTBD3, AASDHPPT, RHBG,
MIR9-1, MIR9-1HG, HSPA6, GON4L, GPR161, TIPRL, SFT2D2, PDIA3P1, CHD1L, CALCRL, UBQLN4, SSR2, LMNA, MIR555, IGSF9B, MIR4697, MSTO1, GULP1, SPRR3, SPRR1B, LCE4A, FCGR3A, KPLCE, LCE2A, LCE3A,
LCE2D, LCE2B, LCE2C, ARHGEF2, LCE6A, SMCP, IVL, LCE1C, MSANTD4, NBPF11, LCE1B, LCE1A, ACP6, BCL9, FCGR2A, ANKRD36BP1, TBX19, LOC100505918, XCL2, MIR557, XCL1, PRKAB2, LINC00624, FMO5, LCE1F,
KPRP, ATP1B1, FDPS, HCN3, PKLR, RUSC1, RUSC1-AS1, ASH1L-AS1, ENTREP3, SCAMP3, CLK2, SPATA19, EFNA4, DCST1, LOC100505666, ADAM15, EFNA3, B3GAT1, B3GAT1-DT, GRIA4, CRCT1, LCE5A, LCE3E, LCE3D, ATF6,
CRNN, ACAD8, LOC100128239, THYN1, JAM3, NCAPD3, SLC19A2, CCDC181, BLZF1, ATP1A4, SCYL3, METTL18, MIR5007, DCST2, ZBTB7B, FLAD1, PBXIP1, PYGO2, SHC1, MIR4258, CKS1B, LENEP, PMVK, CHRNB2, ADAR,
FIRRM, FLG, FLG2, VPS26B, NTMT2, MIR3119-1, MIR3119-2, F5, SELP, DPT, SELL, TNFSF4, TNFSF18, LOC100506023, SNORD74, SNORD75, GAS5, SNORD79, SNORD78, SNORD77, GAS5-AS1, SNORD76, SNORD47, SNORD44, ZBTB37,
SNORD80, SNORD81, METTL13, ASH1L, MIR199A2, MIR3120, DNM3OS, MIR214, SUCO, LINC00626, MTX1, MUC1, MIR92B, THBS3, PRR9, LELP1, LORICRIN, SPRR2C, SPRR2G, LINC01142, GORAB, HSPA7, FMO6P, FMO3, MIR1295B,
MIR1295A, CSMD1, KCNN3, SHE, UBE2Q1, DPM3, SLC50A1, EFNA1, GLB1L3, GUCY1A2, SELE, VAMP4, MYOC, PRDX6, FASLG, CENPL, SLC9C2, PIGC, C1orf105, FCGR2C, TRIM46, KRTCAP2, PGLYRP4, PGLYRP3, S100A7P3,
S100A7A, PRRX1, FMO2, FCGR3B, FMO1, MROH9, HRNR, RPTN, TCHHL1, S100A11, TCHH, TOP1P1, TDRD10, FMO4, KIFAP3, KLHL20, DARS2, LOC730159, S100A7, UBAP2L, LTAP1, HAX1, ATP8B2, AQP10, IL6R,
CREB3L4, RPS27, SLC39A1, CRTC2, RAB13, DENND4B, JTB, SLC27A3, GATAD2B, SNAPIN, ILF2, NPR1, MIR190B, TPM3, CFAP141, S100A9, MRPL9, RIIAD1, S100A10, OAZ3, TDRKH, RORC, THEM4, LINGO4, THEM5,
LOC100132111, C2CD4D, S100A8, NME7, PRRC2C, S100A6, ANKRD45, S100A1, S100A16, S100A14, S100A13, CHTOP, GYPB, TUFT1, CGN, MIR554, INTS3, CELF3, SNX27, LYSMD1, GABPB2, C1orf56, TIPE2, SEMA6C, CDC42SE1,
MLLT11, H3C13, FCGR1A, S100A5, S100A4, S100A2, S100A3, S100A12, H2BC20P, NUP210L, MYCN, MYCNOS, SF3B4, MTMR11, SCNM1, TNFAIP8L2-SCNM1, TMOD4, VPS72, LCE3B, OTUD7B, SELENBP1, PSMD4, PI4KB, RFX5, ZNF687,
PIP5K1A, DNM3, PSMB4, PLEKHO1, H2BC21, H2AC20, H2AC21, FCGR2B, GYPA, PRPF3, APH1A, ANP32E, CA14, C1orf54, POGZ, GLB1L2, CIART, VPS45, ECM1, FALEC, SV2A, BOLA1, OPCML, MRPS21, GBA1,
RPRD2, TARS2, SPNS3, GBA1LP, KCNF1, CIMIP5, FLJ33534, SLC66A3, MIR4429, MIR4261, PDIA6, ATP6V1C2, NOL10, ODC1, SNORA80B, CYS1, KLF11, RRM2, MIR4262, HPCAL1

Low copy number (546):
FSCB CDC42SE2 RASSF9 LYRM7 NTS CEP295 FNIP1 RAPGEF6 HINT1 OR1B1 OR1Q1 HSCB CHEK2 NOTCH2 ATP1A1 ATP1A1-AS1 SLC22A15 MAB21L3 NHLH2 PHGDH CTTNBP2NL MAGI3 NBPF7P REG4 TRIM33
SLC16A1 AKR7A2P1 ZNF697 LOC643441 ADAM30 MAN1A2 PHTF1 DENND2C MIR320B1 SIKE1 NRAS BCAS2 SYCP1 CSDE1 SPAG17 PTPN22 TRIM45 VTCN1 RSBN1 AP4B1-AS1 BCL2L15 TTF2 HIPK1 HSD3B1 AMPD1
CAPZA1 MIR942 TSHB TSPAN2 HSD3B2 MIR4256 RHOC TAFA3 PPM1J MOV10 GDAP2 MIR599 MIR875 XBP1 CCDC117 RC3H1 ST7L VANGL1 CD58 PTGFRN LINC00622 EMBP1 TBX15 CD2 WARS2
WDR3 AP4B1 WNT2B DCLRE1B NGF TENT5C HAO2 GSTA2 GAB3 SLC25A21 CCDC6 MRPS14 KIAA0040 MIR186 ZRANB2 MIR3121 FLJ23867 STX6 LINC01699 IER5 TPR PRG4 OCLM ODR4 SERPINC1
TNN GPR52 LHX4-AS1 CASQ2 HMGCS2 CD101 OLFML3 TOR3A FBXO28 DEGS1 RASAL2-AS1 VGLL4 GS1-279B7.1 IVNS1ABP SEC16B CNIH4 WDR26 MIR4742 MIR320B2 LBR CACYBP STUM SRP9 ACBD3 LIN9
MIXL1 PYCR2 LEFTY1 LEFTY2 SDE2 ZRANB2-AS1 RNF187 ABCB10 DUSP5P1 ACTA1 NUP133 IL24 FCAMR FCMR PIGR CEP350 TOR1AIP2 EDEM3 TSEN15 RNF2 ACBD6 TRMT1L SHCBP1L RGS8 PTGS2
TAF5L URB2 SPHAR RAB4A C1orf21 PDC CCSAP PGBD5 SRGAP2 CAPN9 C1orf198 DYRK3 RASSF5 IL10 SCARNA3 IKBKE SYT6 FAM20B CAPN8 MIR664A SNORA36B IARS2 MIR215 MIR194-1 NPHS2
LOC730102 BPNT1 MIR488 NVL CCDC185 MIA3 AIDA FAM177B BROX HHIPL2 TAF1A ITPKB PSEN2 JMJD4 LOC100130093 ZNF847P H3-3A SNAP47 WNT9A MIR5008 IBA57 GJC2 GUK1 ARF1 WNT3A
MIR3620 MRPL55 C1orf35 LINC02817 TRIM17 H2BC26 MIR4666A H2AC25 H3-4 PRSS38 YOD1 PFKFB2 C4BPA C4BPB CD55 C1orf116 DHX9 QSOX1 APOBEC4 SMG7-AS1 NCF2 SMG7 ZNF648 ARPC5 MR1
RNASEL LOC284648 COLGALT2 IL20 ANGPTL1 SNRPD2P2 EXOC8 SPRTN GNPAT LOC149373 TTC13 MIR1182 FAM89A ARV1 INPP4A IGSF3 TEX35 MIR4424 C1orf220 VPS13B SLC30A10 COQ8A DUSP10 HLX PAPPA2
TRIM11 TOR1AIP1 RGL1 LINC00272 GLUL RGSL1 TEDDM1 RGS16 LAMC1 PLA2G4A TRIM67 FSAF1 BRINP2 HMCN1 RALGPS2 AGT MAPKAPK2 IL19 LRIG2 SDHD TIMM8B PAX5 LYPLAL1 TP53BP2 CAPN2
CAB39L LRRTM3 EPRS1 TSNAX LINC00582 CNIH3 PARP1 CR2 ASTN1 COG2 C1orf74 TRAF3IP3 IRF6 G0S2 HSD11B1 CD34 MIR205HG MIR205 LAMC2 AVPR1B DISC2 TGFB2-AS1 RRP15 LINC00210 NPL
BRINP3 ENAH KIAA1614 MIR29B2 LOC148696 MIR29C MIR4260 UTP25 FAM163A FLT1 CEP83 LHX4 LYPLAL1-AS1 SERTAD4-AS1 SERTAD4 MAP10 TLR5 DNAH14 MTARC1 CACNA1E EPHX1 CAMK1G ZNF678 RASAL2 ABL2
TGFB2 KCTD3 AURKAP1 LRCH2 TRAF3 RNU5F-1 MARK1 C1orf115 COP1 OBSCN MCF2L2 SYT14 PLXNA2 RHEX TTC28 TATDN3 FLVCR1-DT FLVCR1 ANGEL2 VASH2 TMEM63A HSD3BP4 RAB3GAP2 NTPCR SUSD4
TDRD5 NSL1 NMNAT2 ZP4 CD46 SIPA1L2 KLHL3 MIR874 LOC100130331 MIR548D1 MIR548AA1 CR1 SMYD2 LOC440704 RPS6KC1 ATXN1 GALNT2 TAF1B MLLT1 SPATA17 CENPF CR1L NIBAN1 TRMT6 RARB
KCNK2 RHOU XPR1 CRLS1 MCM8 DCANP1 TIFAB MACROH2A1 LINC02900 EGLN1 CXCL14 SCYL1 ZNRD2-DT FAM89B EHBP1L1 ZNRD2 SMAD5-AS1 LOC389332 VTRNA2-1 SMAD5 EIF2D PITX1 IL9 SLC25A48 LECT2
CAMLG SEC24A LTBP3 MALAT1 MIR612 CDC42EP2 C5orf24 NEAT1 TGFBI DDX46 KCNH1 SAR1B LOC340074 CATSPER3 NEUROG1 STMND1 MIR4461 TXNDC15 PCBD2 SWT1 XTBD1 TNR DISC1 TSNAX-DISC1 UBE2B
MIR3661 TCF7 SKP1 FRMD8 TRPC7 CDKL3 PLXNC1 FBXL21P LOC100289673 SOAT1 MIR4460 SLC25A45 TIGD3 JADE2 DPF2 LAMB3 PPIP5K2 MACIR MAP7D1 PPP2CA ARHGAP6 MIR4633 ISOC1 C5orf15 IL3
PDLIM4 MIR3936 SLC22A4 LINC01023 HSPA4 ZCCHC10 LEAP2 SHROOM1 GDF9 UQCRQ SOWAHA P4HA2 STK40 EVA1B MNMIP1 CSF2 NUDT12 LOX SRFBP1 TRAPPC3 MINAR2 SLC27A6 VDAC1 IL4 SEPTIN8
IL13 CCNI2 MIR3936HG MIR1289-2 AFF4 THRAP3 PCNX2 EPB41L4A-AS2 SLC25A46 ATG12 CDO1 ACSL6 GRAMD2B IL5 KIF3A RAD50 LSM10 SNORA13 EPB41L4A-AS1 SNCAIP-AS3 FTMT TMED7 TICAM2 TMED7-TICAM2 MAN2A1
SNCAIP ARL14EPL TMEM232 RPS15AP10 IRF1 PHAX ALDH7A1 LOC100505841 STARD4 ZNF385D SLC22A5 KLHL27 GPBP1L1 TMEM69 TSLP NREP-AS1 CEP120 CCDC112 TSSK1B FEM1C AP3S1 YTHDC2 MRGPRX1 LVRN C5orf63
PRRC1 PGGT1B TRIM36 SPMIP10 ZNF474 LINC00992 ESRRG ADAMTS19 SNX2 PPIC PRDM6 MGAT4C CTXN3 ZNF337 SLC12A2-DT NANP DCP2 CAMK4 NREP NINL MARCHF3
